familial adult myoclonic epilepsy 2
Danio rerio, Alliance of Genome Resources disease annotations

A familial adult myoclonic epilepsy characterized by onset of tremor affecting the fingers, hand, and voice in adolescence or young adulthood with somewhat later onset of rhythmic myoclonic jerks and generalized tonic-clonic seizures that has material basis in a heterozygous 5-bp repeat expansion in STARD7 on chromosome 2q11.2.

Identifier: DOID:0111692
Synonyms: ADCME; BAFME2; benign adult familial myoclonic epilepsy 2; benign adult familial myoclonic epilepsy type 2; cortical myoclonus and epilepsy, autosomal dominant; FAME2
Parent terms: is a autosomal dominant disease; is a familial adult myoclonic epilepsy
Evidence codes: IEA electronic annotation

Associated genes (1):
- stard7 (StAR related lipid transfer domain containing 7): implicated via orthology, IEA based on STARD7 (Hsa)
